# ureteric bud development

Organism: Canis lupus familiaris
Source: Gene Ontology annotations
Aspect: biological process
Evidence codes: IEA electronic annotation; ISS sequence or structural similarity

The process whose specific outcome is the progression of the ureteric bud over time, from its formation to the mature structure.

Genes annotated directly (1):
- BMP7 (bone morphogenetic protein 7): involved in, IEA; ISS

Genes annotated directly: involved in, IEA (8):
SFRP1, SMAD7, SMAD6, CRLF1, TGFB1, SMAD5, CER1, OSR1

Further genes annotated to more specific terms (17):
- BMP4 (bone morphogenetic protein 4)
- CALB1 (calbindin 1)
- FGF1 (fibroblast growth factor 1)
- FOXJ1 (forkhead box J1)
- GATA3 (GATA binding protein 3)
- GDNF (glial cell derived neurotrophic factor)
- GPC3 (glypican 3)
- GREM1 (gremlin 1, DAN family BMP antagonist)
- HS3ST3A1 (heparan sulfate-glucosamine 3-sulfotransferase 3A1)
- KIF26B (kinesin family member 26B)
- LHX1 (LIM homeobox 1)
- LOC489516 (heparan sulfate glucosamine 3-O-sulfotransferase 3B1)
- NOG (noggin)
- PAX8 (paired box 8)
- PKD2 (polycystin 2, transient receptor potential cation channel)
- WNT11 (Wnt family member 11)
- WT1 (WT1 transcription factor)

Identifier: GO:0001657
Parent terms: is a mesonephric tubule development
Child terms with annotated genes: metanephric part of ureteric bud development (3); ureteric bud morphogenesis (14); mesenchymal cell proliferation involved in ureteric bud development (1)
